Phenotype: Vesicoureteral reflux
Species: Homo sapiens
Database: Human Phenotype Ontology gene annotations
Description: Abnormal (retrograde) movement of urine from the bladder into ureters or kidneys related to inadequacy of the valvular mechanism at the ureterovesicular junction or other causes.
Identifier: HP:0000076
Synonyms: Ureteral reflux; Ureteric reflux; Vesico-ureteral reflux; Vesicoureteric reflux; VUR
Parent terms: is a Functional abnormality of the bladder; is a Abnormal ureter physiology
Child terms with annotated genes: Low-grade vesicoureteral reflux (4); High-grade vesicoureteral reflux (2)

Genes with this phenotype in their diseases (223):
- VPS37D: Williams syndrome (ORPHA:904, occasional)
- ZMYM3: intellectual developmental disorder, X-linked 112 (OMIM:301111, 2/2)
- WDR62: Autosomal recessive primary microcephaly (ORPHA:2512, frequent)
- PIGA: multiple congenital anomalies-hypotonia-seizures syndrome 2 (OMIM:300868, 4/5)
- FLNA (filamin A): Melnick-Needles syndrome (ORPHA:2484, frequent)
- BUD23 (BUD23 rRNA methyltransferase and ribosome maturation factor): Williams syndrome (ORPHA:904, occasional)
- KAT5: neurodevelopmental disorder with dysmorphic facies, sleep disturbance, and brain abnormalities (OMIM:619103, 1/3)
- DVL3: autosomal dominant Robinow syndrome 3 (OMIM:616894, 1/4)
- IFT172: Bardet-Biedl syndrome (ORPHA:110, occasional)
- BBS4: Bardet-Biedl syndrome (ORPHA:110, occasional)
- KANSL1 (KAT8 regulatory NSL complex subunit 1): Koolen-de Vries syndrome (OMIM:610443, 2/11)
- NIPBL: Cornelia de Lange syndrome (ORPHA:199, frequent); Cornelia de Lange syndrome 1 (OMIM:122470, occasional)
- FBLN5: Autosomal recessive cutis laxa type 1 (ORPHA:90349, occasional)
- CDK6: Autosomal recessive primary microcephaly (ORPHA:2512, frequent)
- TNXB: vesicoureteral reflux 8 (OMIM:615963, 5/9); Ehlers-Danlos syndrome due to tenascin-X deficiency (OMIM:606408)
- TAF13: Autosomal recessive primary microcephaly (ORPHA:2512, frequent)
- CREBBP: Rubinstein-Taybi syndrome due to 16p13.3 microdeletion (ORPHA:353281, occasional); Rubinstein-Taybi syndrome due to CREBBP mutations (ORPHA:353277, occasional)
- NSD1: Sotos syndrome (ORPHA:821, occasional); Sotos syndrome (OMIM:117550, 1/8)
- PIGN: Fryns syndrome (ORPHA:2059, occasional); multiple congenital anomalies-hypotonia-seizures syndrome 1 (OMIM:614080, occasional)
- CPAP: Autosomal recessive primary microcephaly (ORPHA:2512, frequent)
- PYCR2 (pyrroline-5-carboxylate reductase 2): Autosomal recessive primary microcephaly (ORPHA:2512, frequent)
- FKBP6: Williams syndrome (ORPHA:904, occasional)
- KCNQ1 (potassium voltage-gated channel subfamily Q member 1): Beckwith-Wiedemann syndrome (OMIM:130650)
- WARS1: Autosomal recessive primary microcephaly (ORPHA:2512, frequent)
- GP1BB: 22q11.2 deletion syndrome (ORPHA:567, occasional)
- EIF4H: Williams syndrome (ORPHA:904, occasional)
- GREB1L: renal hypodysplasia/aplasia 3 (OMIM:617805, very rare)
- TMEM270: Williams syndrome (ORPHA:904, occasional)
- SDCCAG8: Bardet-Biedl syndrome (ORPHA:110, occasional)
- FANCI: Fanconi anemia complementation group I (OMIM:609053, 1/3)
- SASS6: Autosomal recessive primary microcephaly (ORPHA:2512, frequent)
- ASPM: Autosomal recessive primary microcephaly (ORPHA:2512, frequent)
- CDK5RAP2: Autosomal recessive primary microcephaly (ORPHA:2512, frequent)
- ATRX (ATRX chromatin remodeler): intellectual disability-hypotonic facies syndrome, X-linked, 1 (OMIM:309580)
- CDKN1C (cyclin dependent kinase inhibitor 1C): Beckwith-Wiedemann syndrome (OMIM:130650)
- SDHAF1: Isolated succinate-CoQ reductase deficiency (ORPHA:3208, very rare)
- EFEMP2: Autosomal recessive cutis laxa type 1 (ORPHA:90349, occasional)
- AFF4: Cognitive impairment-coarse facies-heart defects-obesity-pulmonary involvement-short stature-skeletal dysplasia syndrome (ORPHA:444077, occasional); cognitive impairment - coarse facies - heart defects - obesity - pulmonary involvement - short stature - skeletal dysplasia syndrome (OMIM:616368, 2/3)
- UFD1: 22q11.2 deletion syndrome (ORPHA:567, occasional)
- H4C9: Tessadori-Van Haaften neurodevelopmental syndrome 4 (OMIM:619951, 1/3)
- SMC1A: Cornelia de Lange syndrome (ORPHA:199, frequent)
- UBE2A: X-linked intellectual disability, Nascimento type (ORPHA:163956, frequent)
- BBIP1: Bardet-Biedl syndrome (ORPHA:110, occasional)
- RFC2: Williams syndrome (ORPHA:904, occasional)
- SCAPER: Bardet-Biedl syndrome (ORPHA:110, occasional)
- KIF14 (kinesin family member 14): Autosomal recessive primary microcephaly (ORPHA:2512, frequent)
- STIL: Autosomal recessive primary microcephaly (ORPHA:2512, frequent)
- RBM8A: thrombocytopenia-absent radius syndrome (OMIM:274000, 1/1)
- NRIP1 (nuclear receptor interacting protein 1): congenital anomalies of kidney and urinary tract 3 (OMIM:618270, 4/7)
- BBS9: Bardet-Biedl syndrome (ORPHA:110, occasional)
- PAK2: Knobloch syndrome (ORPHA:1571, occasional)
- TRPS1: Trichorhinophalangeal syndrome type 2 (ORPHA:502, occasional)
- RERE: neurodevelopmental disorder with or without anomalies of the brain, eye, or heart (OMIM:616975, 3/10); RERE-related neurodevelopmental syndrome (ORPHA:494344, occasional)
- RBMX: Severe X-linked intellectual disability, Gustavson type (ORPHA:3078, occasional)
- STRA6 (signaling receptor and transporter of retinol STRA6): Matthew-Wood syndrome (ORPHA:2470, occasional)
- EBF3: Distal deletion 10q syndrome (ORPHA:96148, occasional); hypotonia, ataxia, and delayed development syndrome (OMIM:617330, 4/18)
- TTI1: neurodevelopmental disorder with microcephaly and movement abnormalities (OMIM:620445, 2/7)
- CHRM3 (cholinergic receptor muscarinic 3): Prune belly syndrome (ORPHA:2970, very frequent)
- SMC3: Cornelia de Lange syndrome (ORPHA:199, frequent)
- NCF1: Williams syndrome (ORPHA:904, occasional)
- RAP1B: thrombocytopenia 11 with multiple congenital anomalies and dysmorphic facies (OMIM:620654, 1/1)
- FGFR2: Pfeiffer syndrome type 3 (ORPHA:93260, occasional); Lacrimoauriculodentodigital syndrome (ORPHA:2363, very rare)
- MKKS: Bardet-Biedl syndrome (ORPHA:110, occasional)
- SALL1: Townes-Brocks syndrome 1 (OMIM:107480); Townes-Brocks syndrome (ORPHA:857, occasional)
- TRAPPC10 (trafficking protein particle complex subunit 10): Autosomal recessive primary microcephaly (ORPHA:2512, frequent)
- FGF10 (fibroblast growth factor 10): Lacrimoauriculodentodigital syndrome (ORPHA:2363, very rare)
- CEP135: Autosomal recessive primary microcephaly (ORPHA:2512, frequent)
- SEMA3E (semaphorin 3E): CHARGE syndrome (ORPHA:138, occasional)
- ASXL1: Bohring-Opitz syndrome (OMIM:605039)
- HSPA9: even-plus syndrome (OMIM:616854, 1/3)
- GTF2I: Williams syndrome (ORPHA:904, occasional)
- MCM7: Autosomal recessive primary microcephaly (ORPHA:2512, frequent)
- GATA3: Hypoparathyroidism-sensorineural deafness-renal disease syndrome (ORPHA:2237, frequent)
- BBS12: Bardet-Biedl syndrome (ORPHA:110, occasional)
- SF3B2 (splicing factor 3b subunit 2): craniofacial microsomia 1 (OMIM:164210)
- DCDC2: isolated neonatal sclerosing cholangitis (OMIM:617394, 1/4)
- KNL1: Autosomal recessive primary microcephaly (ORPHA:2512, frequent)
- STX1A: Williams syndrome (ORPHA:904, occasional)
- CENPE: Autosomal recessive primary microcephaly (ORPHA:2512, frequent)
- UFC1: neurodevelopmental disorder with spasticity and poor growth (OMIM:618076, 1/8)
- RECQL4: Baller-Gerold syndrome (ORPHA:1225, occasional)
- BICC1: renal dysplasia, cystic, susceptibility to (OMIM:601331, occasional)
- RALGAPA1: neurodevelopmental disorder with hypotonia, neonatal respiratory insufficiency, and thermodysregulation (OMIM:618797, 2/4)
- HPSE2: Urofacial syndrome (ORPHA:2704, frequent)
- CDC45: Meier-Gorlin syndrome 7 (OMIM:617063, 1/15)
- EYA1: branchiootorenal syndrome 1 (OMIM:113650, 1/13); BOR syndrome (ORPHA:107, occasional)
- NCAPD3: Autosomal recessive primary microcephaly (ORPHA:2512, frequent)
- WDPCP: Bardet-Biedl syndrome (ORPHA:110, occasional)
- CHASERR: neurodevelopmental disorder with dysmorphic facies, absent speech and ambulation, and brain abnormalities (OMIM:621012, 2/3)
- METTL5: Autosomal recessive primary microcephaly (ORPHA:2512, frequent)
- RPL11: Diamond-Blackfan anemia 7 (OMIM:612562, occasional)
- BBS1: Bardet-Biedl syndrome (ORPHA:110, occasional)
- DNMT3A: Tatton-Brown-Rahman overgrowth syndrome (OMIM:615879, 1/13)
- CIT: Autosomal recessive primary microcephaly (ORPHA:2512, frequent)
- MAU2: Cornelia de Lange syndrome (ORPHA:199, frequent); Cornelia de Lange syndrome 7 (OMIM:621570, 1/1)
- MAPKAPK5 (MAPK activated protein kinase 5): neurocardiofaciodigital syndrome (OMIM:619869, 1/3)
- CHD7: CHARGE syndrome (ORPHA:138, occasional)
- NUP37: Autosomal recessive primary microcephaly (ORPHA:2512, frequent)
- SALL4: Duane-radial ray syndrome (OMIM:607323); Acro-renal-ocular syndrome (ORPHA:959, occasional)
- PIGO: hyperphosphatasia with impaired intellectual development syndrome 2 (OMIM:614749, 1/3)
- SPOP: neurodevelopmental disorder with microcephaly and dysmorphic facies (OMIM:618828, 1/2)
- MKS1 (MKS transition zone complex subunit 1): Bardet-Biedl syndrome (ORPHA:110, occasional)
- MCPH1: Autosomal recessive primary microcephaly (ORPHA:2512, frequent)
- MYCN: Feingold syndrome type 1 (ORPHA:391641, occasional)
- ACTG2: Familial visceral myopathy (ORPHA:2604, very frequent); visceral myopathy 1 (OMIM:155310)
- PUF60 (poly(U) binding splicing factor 60): 8q24.3 microdeletion syndrome (ORPHA:508488, occasional)
- MAP3K7: cardiospondylocarpofacial syndrome (OMIM:157800, 1/6)
- NKX2-1: Brain-lung-thyroid syndrome (ORPHA:209905, very rare)
- HAAO (3-hydroxyanthranilate 3,4-dioxygenase): vertebral, cardiac, renal, and limb defects syndrome 1 (OMIM:617660, 1/2)
- BRD4: Cornelia de Lange syndrome (ORPHA:199, frequent)
- POR (cytochrome p450 oxidoreductase): Congenital adrenal hyperplasia due to cytochrome P450 oxidoreductase deficiency (ORPHA:95699, very rare)
- LTBP1: Autosomal recessive cutis laxa type 1 (ORPHA:90349, occasional)
- EP300: Rubinstein-Taybi syndrome due to EP300 haploinsufficiency (ORPHA:353284, occasional)
- FGFR3: Lacrimoauriculodentodigital syndrome (ORPHA:2363, very rare)
- BBS5: Bardet-Biedl syndrome (ORPHA:110, occasional)
- RAD21: Cornelia de Lange syndrome (ORPHA:199, frequent); Trichorhinophalangeal syndrome type 2 (ORPHA:502, occasional); Mungan syndrome (OMIM:611376)
- CCNQ: syndactyly-telecanthus-anogenital and renal malformations syndrome (OMIM:300707, 4/6); Syndactyly-telecanthus-anogenital and renal malformations syndrome (ORPHA:140952, frequent)
- CHD4: Sifrim-Hitz-Weiss syndrome (OMIM:617159)
- IFT74: Bardet-Biedl syndrome (ORPHA:110, occasional)
- APC2: Sotos syndrome (ORPHA:821, occasional)
- TRIM32 (tripartite motif containing 32): Bardet-Biedl syndrome (ORPHA:110, occasional)
- SDHD: Isolated succinate-CoQ reductase deficiency (ORPHA:3208, very rare)
- BBS10: Bardet-Biedl syndrome (ORPHA:110, occasional)
- PPP3CA: arthrogryposis, cleft palate, craniosynostosis, and impaired intellectual development (OMIM:618265, 1/2)
- VANGL1: Caudal regression syndrome (ORPHA:3027, frequent)
- MAPKBP1: nephronophthisis 20 (OMIM:617271, 1/8)
- PSMD12: 17q24.2 microdeletion syndrome (ORPHA:529962, very rare)
- PBX1: Renal hypoplasia, bilateral (ORPHA:97362, frequent); congenital anomalies of kidney and urinary tract syndrome with or without hearing loss, abnormal ears, or developmental delay (OMIM:617641)
- MFSD2A: Autosomal recessive primary microcephaly (ORPHA:2512, frequent)
- KIFBP (kinesin family binding protein): Goldberg-Shprintzen syndrome (OMIM:609460, 1/4)
- DNAJC30 (DnaJ heat shock protein family (Hsp40) member C30): Williams syndrome (ORPHA:904, occasional)
- TBX1: 22q11.2 deletion syndrome (ORPHA:567, occasional)
- HDAC8 (histone deacetylase 8): Cornelia de Lange syndrome (ORPHA:199, frequent)
- ELN (elastin): Williams syndrome (ORPHA:904, occasional); Williams-Beuren syndrome (OMIM:194050)
- GTF2IRD1: Williams syndrome (ORPHA:904, occasional)
- TRAPPC14: Autosomal recessive primary microcephaly (ORPHA:2512, frequent)
- TBL2: Williams syndrome (ORPHA:904, occasional)
- METTL27: Williams syndrome (ORPHA:904, occasional)
- ARVCF: 22q11.2 deletion syndrome (ORPHA:567, occasional)
- ARNT2: Webb-Dattani syndrome (OMIM:615926, 6/6)
- JAG1: Alagille syndrome due to a JAG1 point mutation (OMIM:118450, 6/187)
- ZMIZ1 (zinc finger MIZ-type containing 1): neurodevelopmental disorder with dysmorphic facies and distal skeletal anomalies (OMIM:618659)
- SDHB: Isolated succinate-CoQ reductase deficiency (ORPHA:3208, very rare)
- MID1: X-linked Opitz G/BBB syndrome (OMIM:300000, 1/7); Opitz GBBB syndrome (ORPHA:2745, occasional)
- HNRNPU: 1q44 microdeletion syndrome (ORPHA:238769, occasional)
- CHRNA3 (cholinergic receptor nicotinic alpha 3 subunit): urinary bladder, atony of (OMIM:191800, 2/5)
- OTUD5: multiple congenital anomalies-neurodevelopmental syndrome, X-linked (OMIM:301056, 1/10)
- PAX2: Renal hypoplasia, bilateral (ORPHA:97362, frequent); Renal coloboma syndrome (ORPHA:1475, frequent); renal coloboma syndrome (OMIM:120330, 2/4)
- IGF2: Beckwith-Wiedemann syndrome (OMIM:130650)
- SHANK3: Phelan-McDermid syndrome (OMIM:606232, occasional)
- CCBE1: Hennekam lymphangiectasia-lymphedema syndrome 1 (OMIM:235510)
- PPP2R5C: Houge-Janssens syndrome 4 (OMIM:621185, 1/1)
- NFIA: brain malformations with or without urinary tract defects (OMIM:613735, frequent)
- ROBO2: vesicoureteral reflux 2 (OMIM:610878)
- NPHP1: Bardet-Biedl syndrome (ORPHA:110, occasional)
- GLI2: postaxial polydactyly-anterior pituitary anomalies-facial dysmorphism syndrome (OMIM:615849, 1/1)
- WNT7B: Matthew-Wood syndrome (ORPHA:2470, occasional)
- PAX6: Microphthalmia/Coloboma 12 (OMIM:120200)
- ARL6: Bardet-Biedl syndrome (ORPHA:110, occasional)
- SCLT1: Bardet-Biedl syndrome (ORPHA:110, occasional)
- TMEM63B: developmental and epileptic encephalopathy 118 (OMIM:621250, 1/1)
- MBTPS2: BRESEK syndrome (ORPHA:85284, frequent)
- CFAP418: Bardet-Biedl syndrome (ORPHA:110, occasional)
- DDX6: intellectual developmental disorder with impaired language and dysmorphic facies (OMIM:618653, 1/4)
- HNRNPK: Neurodevelopmental disorder-craniofacial dysmorphism-cardiac defect-skeletal anomalies syndrome due to a point mutation (ORPHA:453504, frequent); Au-Kline syndrome (OMIM:616580, 1/2); Neurodevelopmental disorder-craniofacial dysmorphism-cardiac defect-skeletal anomalies syndrome due to 9q21.3 microdeletion (ORPHA:352665, frequent)
- SH2B1: Distal 16p11.2 microdeletion syndrome (ORPHA:261222, frequent)
- PRMT7: Short stature-brachydactyly-obesity-global developmental delay syndrome (ORPHA:464288, occasional)
- CEP19 (centrosomal protein 19): Bardet-Biedl syndrome (ORPHA:110, occasional)
- SIX5: BOR syndrome (ORPHA:107, occasional)
- LIMK1: Williams syndrome (ORPHA:904, occasional)
- TTC8 (tetratricopeptide repeat domain 8): Bardet-Biedl syndrome (ORPHA:110, occasional)
- POLR3A: Wiedemann-Rautenstrauch syndrome (ORPHA:3455, occasional)
- BAZ1B: Williams syndrome (ORPHA:904, occasional)
- DACT1: Townes-Brocks syndrome 2 (OMIM:617466, 2/5); Townes-Brocks syndrome (ORPHA:857, occasional)
- FANCF: Fanconi anemia complementation group F (OMIM:603467, 2/3)
- FUZ (fuzzy planar cell polarity protein): Caudal regression syndrome (ORPHA:3027, frequent)
- KMT2C: Kleefstra syndrome due to a point mutation (ORPHA:261652, occasional)
- LRRC7: autosomal dominant intellectual developmental disorder 77 (OMIM:621415, 1/2)
- COMT: 22q11.2 deletion syndrome (ORPHA:567, occasional)
- JMJD1C (jumonji domain containing 1C): 22q11.2 deletion syndrome (ORPHA:567, occasional)
- CLIP2: Williams syndrome (ORPHA:904, occasional)
- CEP152: Autosomal recessive primary microcephaly (ORPHA:2512, frequent)
- PIGQ: developmental and epileptic encephalopathy, 77 (OMIM:618548, 1/1)
- LZTFL1 (leucine zipper transcription factor like 1): Bardet-Biedl syndrome (ORPHA:110, occasional)
- SARS1: Autosomal recessive primary microcephaly (ORPHA:2512, frequent)
- GeneID:105259599: Beckwith-Wiedemann syndrome (OMIM:130650)
- TP63: ectrodactyly, ectodermal dysplasia, and cleft lip-palate syndrome 3 (OMIM:604292); Classic bladder exstrophy (ORPHA:93930, very frequent); EEC syndrome (ORPHA:1896, occasional)
- AMOTL1 (angiomotin like 1): craniofaciocardiohepatic syndrome (OMIM:621192, 1/1)
- EXT1: Trichorhinophalangeal syndrome type 2 (ORPHA:502, occasional)
- BBS2: Bardet-Biedl syndrome (ORPHA:110, occasional)
- ISL1: Classic bladder exstrophy (ORPHA:93930, very frequent)
- BNC2: Posterior urethral valve (ORPHA:93110, frequent); lower urinary tract obstruction, congenital (OMIM:618612, 5/10)
- ANKLE2 (ankyrin repeat and LEM domain containing 2): Autosomal recessive primary microcephaly (ORPHA:2512, frequent)
- IFT27: Bardet-Biedl syndrome (ORPHA:110, occasional)
- MED12: cholestasis-pigmentary retinopathy-cleft palate syndrome (OMIM:301068, 2/4); Hardikar syndrome (ORPHA:1415, occasional)
- CEP290: Bardet-Biedl syndrome (ORPHA:110, occasional)
- GTF2IRD2: Williams syndrome (ORPHA:904, occasional)
- SEC24C: 22q11.2 deletion syndrome (ORPHA:567, occasional)
- BBS7: Bardet-Biedl syndrome (ORPHA:110, occasional)
- PLXNA1: Dworschak-Punetha neurodevelopmental syndrome (OMIM:619955, 1/7)
- STAMBP: microcephaly-capillary malformation syndrome (OMIM:614261, occasional)
- TRRAP: developmental delay with or without dysmorphic facies and autism (OMIM:618454, 3/24)
- RREB1: 22q11.2 deletion syndrome (ORPHA:567, occasional)
- COPB2: Autosomal recessive primary microcephaly (ORPHA:2512, frequent)
- RBCK1: polyglucosan body myopathy 1 with or without immunodeficiency (OMIM:615895, 1/3)
- ZEB2: Mowat-Wilson syndrome due to a ZEB2 point mutation (ORPHA:261552, occasional); Mowat-Wilson syndrome due to monosomy 2q22 (ORPHA:261537, occasional)
- KCNQ1OT1: Beckwith-Wiedemann syndrome (OMIM:130650)
- PHC1: Autosomal recessive primary microcephaly (ORPHA:2512, frequent)
- MLXIPL: Williams-Beuren syndrome (OMIM:194050)
- COL18A1: Knobloch syndrome (ORPHA:1571, occasional)
- EHMT1: Kleefstra syndrome due to 9q34 microdeletion (ORPHA:96147, occasional); Kleefstra syndrome due to a point mutation (ORPHA:261652, occasional)
- BPTF: 17q24.2 microdeletion syndrome (ORPHA:529962, very rare)
- NCAPG2: Khan-Khan-Katsanis syndrome (OMIM:618460, 1/2)
- MNX1: Currarino syndrome (ORPHA:1552, occasional); Currarino triad (OMIM:176450)
- HIRA: 22q11.2 deletion syndrome (ORPHA:567, occasional)
- DSTYK: congenital anomalies of kidney and urinary tract 1 (OMIM:610805, 1/12)
- TOP2B: B-cell immunodeficiency, distal limb anomalies, and urogenital malformations (OMIM:609296, 1/1)
- SDHA: Isolated succinate-CoQ reductase deficiency (ORPHA:3208, very rare)
- LRIG2: urofacial syndrome 2 (OMIM:615112, 4/5); Urofacial syndrome (ORPHA:2704, frequent)
- SIX1: branchiootorenal syndrome 1 (OMIM:113650, 1/13); autosomal dominant nonsyndromic hearing loss 23 (OMIM:605192); BOR syndrome (ORPHA:107, occasional)
- HOXA13: hand-foot-genital syndrome (OMIM:140000, 2/2); Hand-foot-genital syndrome (ORPHA:2438, frequent)
- ERI1: spondyloepimetaphyseal dysplasia, Guo-Campeau type (OMIM:620663, 1/1); Hoxha-Aliu syndrome (OMIM:620662, 1/1)
- PDCD6IP: Autosomal recessive primary microcephaly (ORPHA:2512, frequent)

Genes in whose patients this phenotype was looked for and not seen (4):
- EMILIN1 (elastin microfibril interfacer 1): arterial tortuosity-bone fragility syndrome (OMIM:620908, 0/4)
- KDM6A (lysine demethylase 6A): Kabuki syndrome 1 (OMIM:147920, 0/3)
- KMT2D (lysine methyltransferase 2D): Kabuki syndrome 1 (OMIM:147920, 0/3)
- UMOD (uromodulin): familial juvenile hyperuricemic nephropathy type 1 (OMIM:162000, 0/6)

Further genes annotated to more specific terms (6):
- DOT1L (DOT1 like histone lysine methyltransferase)
- SOX17 (SRY-box transcription factor 17)
- UNC45A (unc-45 myosin chaperone A)
- WDR83OS (WD repeat domain 83 opposite strand)
- ZMYM2 (zinc finger MYM-type containing 2)
- ZRSR2 (zinc finger CCCH-type, RNA binding motif and serine/arginine rich 2)
